Cystinosis
Homo sapiens, Harmonizome dataset DisGeNET Gene-Disease Associations

Link: https://www.disgenet.org/browser/0/1/0/C4316899
Set type: disease
Association: gene-disease associations curated from genetic association studies
Measurement: genetic association by data aggregation from genome-wide association and other genetic association studies

Genes (32):
PRKAA1, LRP2, CTNS, UNC13D, LDLR, ITGAE, IL10, IFNG, YBX3, SLC66A1, NAGLU, PTH, APRT, CASP1, CCL2, MFAP1, NBAS, IL18, RAB11A, RAB7A, PRKAA2, RAB27A, LGALS3, PRKAB1, TFEB,
IL1B, CTSD, RAB7B, SCN7A, NLRP2, RILP, TRPV1
